# GOBP_REGULATION_OF_PROTEIN_ACETYLATION

Organism: Homo sapiens
Source: MSigDB 2026.2.Hs, GO biological process

regulation of protein acetylation

Members (9):
BMAL1, CEP295, DIP2A, DIP2B, KLF15, MAGEA2, MAGEA2B, SIRT1, XBP1

Exact source: GO:1901983
